Ulcer
Homo sapiens, Harmonizome dataset DisGeNET Gene-Phenotype Associations

Link: https://www.disgenet.org/browser/0/1/0/C0041582
Set type: phenotype
Association: gene-phenotype associations curated from genetic association studies
Measurement: genetic association by data aggregation from genome-wide association and other genetic association studies

Genes (10):
DDIT3, DEFB4A, FGF2, HIF1A, MME, MMP2, MMP9, MUC5AC, MX1, PPIF
